# positive regulation of silent mating-type cassette heterochromatin formation

Organism: Schizosaccharomyces pombe
Source: Gene Ontology annotations
Aspect: biological process
Evidence codes: EXP inferred from experiment; IMP mutant phenotype

Any process that increases the frequency, rate, or extent of heterochromatin formation at silent mating-type cassette.

Genes annotated directly (3):
- sty1 (mitogen-activated protein kinase Sty1): involved in, EXP PMID:15292231
- wis1 (mitogen-activated protein kinase kinase Wis1): involved in, EXP PMID:15292231
- ckb1 (CK2 family regulatory subunit Ckb1): involved in, IMP PMID:19136623

Identifier: GO:0090055
Synonyms: positive regulation of chromatin silencing at silent mating-type cassette; positive regulation of silent mating-type cassette heterochromatin assembly
Parent terms: is a positive regulation of heterochromatin formation; is a regulation of silent mating-type cassette heterochromatin formation
Regulates: positively regulates silent mating-type cassette heterochromatin formation
